Organism: Homo sapiens
Source: Harmonizome dataset Pathway Commons Protein-Protein Interactions
Set type: interacting protein
Association: protein-protein associations from low-throughput or high-throughput protein-protein interaction data
Measurement: association by data aggregation

Genes (293):
A2M, AASS, ABCB7, ACOT8, ACTL6A, AKAP8, AKAP8L, ALDH18A1, ALDH1B1, AR, ARF4, ARHGEF2, ARL1, ASS1, ATF7IP, ATP1A1, ATP2A2, ATP2B4, ATP5F1C, ATP5MF, BCR, C1QBP, CCN1, CCNC, CCNH,
CCT2, CCT3, CCT4, CCT5, CCT6A, CCT8, CDK1, CDK7, CDK8, CEPT1, CHD4, CHTF18, COPG1, COPG2, COPS2, CSE1L, CSNK2A1, CTDP1, DDX1, DDX20, DDX3X, DDX52, DHX15, DIMT1, DNAJA2,
DNAJA3, DNAJB6, DPM1, DYNC1H1, E2F1, EEF1G, EFTUD2, EIF3E, EIF3I, EIF4A1, EIF4ENIF1, ELP1, EP400, ERCC2, ERCC5, ERCC6, ETFA, FANCD2, FBL, FBXW7, FBXW8, GANAB, GCDH, GCN1, GOLGA2,
GTF2B, GTF2E1, GTF2E2, GTF2F1, GTF2F2, GTF2H1, GTF2H2, GTF2H3, GTF2H4, GTF2H5, GTF2I, GTF3C1, GTF3C2, GTF3C3, GTF3C4, H2BC13, HACL2, HADHB, HASPIN, HDAC1, HDAC2, HELLS, HIGD1A, HNRNPA0, HNRNPF,
HNRNPK, HSPB1, HSPD1, HSPH1, HUWE1, IDH3A, IDH3B, IDH3G, IGF2BP1, IGF2BP2, INTS1, INTS10, INTS12, INTS2, INTS6, IPO13, IPO4, IPO7, IPO9, IQGAP2, IQGAP3, IRAK1, IRS4, JMY, KPNA2,
KPNA3, KPNA4, KPNB1, LMNA, LONP1, LRPPRC, MAPKAP1, MARS1, MASP1, MAX, MCM7, MED17, MED27, MLF1, MLF2, MMS19, MNAT1, MOGS, MRPS22, MRPS34, MSANTD2, MSH2, MSH3, MSH6, MYBBP1A,
MYC, MYO5C, MYO9A, MYO9B, NCBP1, NCBP2, NDUFA5, NDUFA8, NDUFS1, NDUFS2, NDUFS3, NEDD8, NEK9, NELFA, NELFB, NELFCD, NELFE, NONO, NOP56, NUCLEOLIN, NUP133, NUP153, OAT, P4HA1, PCBP1,
PELO, PLK1, PLOD3, POLD1, POLE, POLR2A, POLR2B, POLR2C, POLR2D, POLR2E, POLR2F, POLR2G, POLR2H, POLR2I, POLR2J, POLR2K, POLR2L, PPP1CA, PPP6C, PPT1, PRKDC, PRMT5, PRPF6, PSMA1, PSMA2,
PSMA3, PSMA4, PSMA5, PSMA7, PSMB1, PSMB3, PSMB4, PSMB5, PSMC1, PSMC2, PSMC3, PSMC4, PSMC5, PSMC6, PSMD2, PSMD3, PSMD4, PSME4, PTGES2, PTPN14, RAD23B, RAD52, RAF1, RANBP2, RECQL5,
RFC2, RFC3, RFC5, RNGTT, RNH1, RPN1, RPN2, RPP30, RUVBL1, RUVBL2, SARS1, SEC61A1, SHOC2, SIX5, SKP1, SLC1A2, SLC25A1, SLC25A11, SLC25A12, SLC25A13, SLIT2, SMAD2, SMARCA5, SMARCC1, SMC2,
SMC4, SNRNP200, SPTLC1, SQOR, SQSTM1, SRPK2, SSR4, STUB1, SUCLG1, SUPT5H, SUPT6H, TCEA1, TCP1, TMPO, TOP1, TOP2A, TP53, TRIM28, TRMT1L, TRRAP, TTC27, TUBA4A, TUBG1, TUBGCP2, U2SURP,
UBC, UBE3C, UBR2, UVSSA, WDR77, XPC, XPO1, XPO5, XPOT, XRCC5, XRCC6, XRN1, YWHAB, YWHAE, YWHAQ, ZNF121, ZNF281, ZSCAN1

Gene list: ERCC3
excision repair cross-complementation group 3. This gene encodes an ATP-dependent DNA helicase that functions in nucleotide excision repair. The encoded protein is a subunit of basal transcription factor 2 (TFIIH) and, therefore, also functions in class II transcription. Mutations in this gene are associated with Xeroderma pigmentosum B, Cockayne's syndrome, and trichothiodystrophy. Alternative splicing results in multiple transcript variants. [provided by RefSeq, Dec 2014] (NCBI Entrez Gene Database, 2071)
Link: http://www.ncbi.nlm.nih.gov/gene/2071
